# IPATASERTIB

Organism: Homo sapiens
Source: Probes & Drugs

Targets (5):
- AKT1 (AKT serine/threonine kinase 1): inhibitor; biochemical pActivity 9.0; cellular pActivity 8.44
- AKT2 (AKT serine/threonine kinase 2): inhibitor; biochemical pActivity 7.74; cellular pActivity 7.87
- AKT3 (AKT serine/threonine kinase 3): inhibitor; biochemical pActivity 8.1; cellular pActivity 7.66
- PIK3CA (phosphatidylinositol-4,5-bisphosphate 3-kinase catalytic subunit alpha): cellular pActivity 5.85
- PRKG1 (protein kinase cGMP-dependent 1): inhibitor; biochemical pActivity 7.16
